Organism: Mus musculus
Source: miEAA, miRWalk GO mature

microRNAs (13):
- mmu-miR-425-5p
- mmu-miR-136-5p
- mmu-miR-758-3p
- mmu-miR-340-5p
- mmu-miR-30e-5p
- mmu-miR-362-5p
- mmu-miR-149-5p
- mmu-miR-9-5p
- mmu-miR-34b-5p
- mmu-miR-24-3p
- mmu-miR-26a-5p
- mmu-miR-190a-5p
- mmu-miR-7b-5p

microRNA set: GO0008324 cation transmembrane transporter activity
